PMC6362422-Data Sheet 1.docx-1-AIRE AIRE
Homo sapiens, Enrichr library Rummagene transcription factors

Study: PMC6362422
Set type: gene sets mined from supplementary tables of open-access papers
Resource: https://rummagene.com/

Genes (37):
BCL10, BIRC8, CARD9, CD3G, CD81, CLEC7A, CTSC, DKC1, FAS, FOXP3, IGLL1, IGLL5, IL10, IL12RB2, IL21, IRAK4, ITGB2, KRAS, LRBA, MCM4, MVK, NFKB2, NOD2, PGM3, PNP,
PSTPIP1, RBCK1, RFX5, RNF168, SP110, STAT5B, STING1, TAP2, TMC6, TRNT1, UNC93B1, XIAP
